Organism: Homo sapiens
Source: ChEA3 tissue library, adipose
Content: genes co-expressed with the factor in samples of this tissue

Co-expressed genes (300):
ZIC4, RP11-157G21.2, RP11-325O24.5, TANC2, AF111168.1, AL023875.1, ZEB1, TMEM45A, PSG2, TBC1D8B, SLC5A2, BLOC1S6, ZNHIT6, EBPL, AC019097.7, AGMAT, KIAA1328, GNG4, RP11-58E21.1, ZNF490, TMEM52B, ZFHX4, DCDC1, MTRNR2L11, MORC4,
ADAMTSL3, AC017081.1, AC017081.3, MYT1L, SPDYE21, DNAAF4, XYLB, HNRNPA3P11, RASEF, NR1I3, ORC6, CYP21A2, HECW1, FUT8, NBR2, ZPR1, ARHGAP42P4, ASTN2, GAL3ST4, FBXL18, RP11-153M7.3, MTND1P9, LIPC, CH17-472G23.2, MTCO1P2,
LYPD5, GMEB1, PACRGL, SULT1B1, MIPOL1, AC156455.2, PCDH11X, PTGES3L, GSG1, AC110926.4, LRRFIP1P1, ANKRD62, RP11-334A14.2, ZNF583, GLI3, DFFB, SLC19A4P, PCDHGA6, CFAP54, LHX4, ORC4, TSPAN10, ERC1, ANKRD11, CLNK,
BCAS4, ISG20L2, KLF3P1, OR4A14P, AC005281.1, NBPF9, SLC28A2, DPY19L2P2, SCAF4, SLC44A3-AS1, PCDH11Y, SKINT1L, GTF2IP12, ZNF134, UTS2B, SLC26A8, SPATS2, MTND4P21, NCOA6, CDH17, PRDM2, SPIRE2, RP11-586D19.1, ATP9B, FTO,
SMARCC1, BRPF3, UGT2A1, ZNF556, GNB5, MRPS17P1, SPACA9, RP11-1035H13.3, ZNF365, ZNF774, ZNF713, KAT6B, LRRK1, RPS6P20, SPC25, RSPH10B, SVOP, RP11-849H4.2, EYA3, ACBD7, PCLAF, PRR19, CFAP92, KPNA5, P2RX5-TAX1BP3,
ZNF843, PIF1, FAM227A, BCL2L15, IQANK1, FSIP2, PSPN, MTND5P19, AC141586.5, AL590235.1, ELMOD1, FUT9, OR5AR1, PIWIL1, CYP4F8, YLPM1, MTND5P16, MOBP, C4orf36, CYSLTR1, OPRD1, ANKRD13C-DT, ELOF1, DLG5, MTRNR2L10,
CEP170P1, NOL7, KCNG1, FAR2P1, FGF23, RUNX1T1, CHEK2, SFT2D2, C2CD3, NUCLEOLIN, RPAP2, RP11-526A4.1, MAST1, KCTD1, PCSK5, LINC00680, GPHRA, HYAL4, NPAS2, RNF115, MYADM, TCF23, USP54, PGM5P2, NPM1P40,
HYPK, MTCO1P25, ZNF716, ZNF605, RP11-624J6.2, SPDYE2, MPI, OR7D2, GPR82, AC005086.2, SULT2A1, S1PR2, MOCS3, ANKRD36BP2, AC111200.2, CYP3A5, NEDD4, CTD-2521M24.4, ST3GAL2, SLC13A5, ZNF665, MTND5P21, CA6, CNKSR3, AC008565.1,
ZDHHC24, MTND6P17, RP5-1000K24.2, DCX, PKNOX1, CLASP1, RP5-1063M23.3, CCDC150, RILPL1, TLCD3B, MTCO3P17, ADAMTS7P4, ACKR2, MTND5P29, MOCOS, ANKRD30B, DAND5, SPDYE3, HMGB1P39, TRIOBP, MTND5P23, PROSER3, LEO1, HRG, LINC01347,
BPTF, HAMP, NPM1P27, LRTM3, LRAT, MTCL2, IARS2P1, CYP3A43, ADGRD2, PATL1, SLCO1A2, OR10D5P, ZKSCAN7, AKAP6, SFTPB, C2orf81, IL20RB, APOBEC3F, IMPG2, ACTR3B, AC005176.2, STAC2, MTND4P34, RSPH10B2, SV2C,
TMEM182, RASD1, FRRS1L, SLC6A20, POLR1G, GJC1, FBXL7, LRRTM4, SRGAP3, R3HDM1, MTCO1P1, OR2T5, TDRD12, ZNF93, MTND4P8, FTLP10, EIF4G3, FRK, ATXN3, MCF2L2, AC074019.2, OR7E94P, CHEK1, KCNN1, HHLA2,
ZKSCAN3, AKR1D1, ABI2, AL356289.1, FUT6, PCDHGC4, EIF4BP5, CHST9, ZNF554, MED14, LRTOMT, MTRNR2L1, SLC39A4, DGKB, ELOCP33, LCTL, PPP5D1P, TBX15, CHAF1B, EHD3, AC008132.13, PDE4C, CRX, PATE4, CPT1C

Transcription factor: ZIC1 (Zic family zinc finger 1)
